TG(22:1(13Z)/22:5(4Z,7Z,10Z,13Z,16Z)/22:6(4Z,7Z,10Z,13Z,16Z,19Z))
Homo sapiens, Harmonizome dataset HMDB Metabolites of Enzymes

Link: http://www.hmdb.ca/metabolites/HMDB51797
Set type: metabolite
Association: protein-metabolite associations by manual literature curation
Measurement: association by literature curation

Genes (34):
- APOA1 (apolipoprotein A1)
- APOA4 (apolipoprotein A4)
- APOA5 (apolipoprotein A5)
- APOB (apolipoprotein B)
- APOC3 (apolipoprotein C3)
- APOE (apolipoprotein E)
- CD36 (CD36 molecule (CD36 blood group))
- CEL (carboxyl ester lipase)
- CES1 (carboxylesterase 1)
- CETP (cholesteryl ester transfer protein)
- CPT1A (carnitine palmitoyltransferase 1A)
- CPT1B (carnitine palmitoyltransferase 1B)
- CPT2 (carnitine palmitoyltransferase 2)
- DGAT1 (diacylglycerol O-acyltransferase 1)
- DGAT2 (diacylglycerol O-acyltransferase 2)
- LIPA (lipase A, lysosomal acid type)
- LIPC (lipase C, hepatic type)
- LIPE (lipase E, hormone sensitive type)
- LIPF (lipase F, gastric type)
- LIPG (lipase G, endothelial type)
- LPL (lipoprotein lipase)
- MGLL (monoglyceride lipase)
- MOGAT1 (monoacylglycerol O-acyltransferase 1)
- MOGAT2 (monoacylglycerol O-acyltransferase 2)
- MOGAT3 (monoacylglycerol O-acyltransferase 3)
- MTTP (microsomal triglyceride transfer protein)
- P4HB (prolyl 4-hydroxylase subunit beta)
- PLB1 (phospholipase B1)
- PNLIP (pancreatic lipase)
- PNLIPRP1 (pancreatic lipase related protein 1)
- PNLIPRP2 (pancreatic lipase related protein 2 (gene/pseudogene))
- PNPLA3 (patatin like domain 3, 1-acylglycerol-3-phosphate O-acyltransferase)
- PNPLA4 (patatin like domain 4, phospholipase and triacylglycerol lipase)
- SLC27A1 (solute carrier family 27 member 1)
